Compound: PD230800
Species: Homo sapiens
Database: Probes & Drugs

Targets (6):
- ALOX15 (arachidonate 15-lipoxygenase): biochemical pActivity 4.8
- APOBEC3A (apolipoprotein B mRNA editing enzyme catalytic subunit 3A): biochemical pActivity 5.79
- APOBEC3G (apolipoprotein B mRNA editing enzyme catalytic subunit 3G): biochemical pActivity 5.61
- KMT2A (lysine methyltransferase 2A): biochemical pActivity 4.7
- MAPK1 (mitogen-activated protein kinase 1): biochemical pActivity 4.8
- MEN1 (menin 1): biochemical pActivity 4.7
